GO term: siRNA-mediated heterochromatin formation
Species: Rattus norvegicus
Database: Gene Ontology annotations
Description: The formation of heterochromatin into a heterochromatin domain by a process mediated by a small interfering siRNA.
Identifier: GO:0141194
Parent terms: is a regulatory ncRNA-mediated heterochromatin formation
Aspect: biological process
Evidence codes: IBA biological aspect of ancestor

Genes annotated directly (1):
- Tdrd3 (tudor domain containing 3): involved in, IBA
